Organism: Homo sapiens
Source: Alliance of Genome Resources disease annotations
Evidence codes: IAGP association of genotype and phenotype

Associated genes (1):
- MAD2L2 (mitotic arrest deficient 2 like 2): implicated, IAGP

Disease: Fanconi anemia complementation group V
A Fanconi anemia that has material basis in homozygous mutation in the MAD2L2 gene on chromosome 1p36.
Identifier: DOID:0111080
Synonyms: Fanconi anemia of complementation group V; FANCV; MAD2L2-RELATED CONDITION
Parent terms: is a autosomal recessive disease; is a Fanconi anemia
